metabolite repair
Bos taurus, Gene Ontology annotations

A cellular process that, through single- or multi-step enzymatic reactions, repairs useless or toxic endogenous compounds, formed as by-products of primary metabolism, by converting them into useful metabolites.

Identifier: GO:0110051
Parent terms: is a metabolic process
Child terms with annotated genes: toxic metabolite repair (3)
Aspect: biological process
Evidence codes: IBA biological aspect of ancestor

Genes annotated directly (1):
- NAXD (NAD(P)HX dehydratase): involved in, IBA

Further genes annotated to more specific terms (3):
MAPDA, ADK, PGP
